Gene list: rhoagtp
Species: Homo sapiens
Database: Harmonizome dataset GeneRIF Biological Term Annotations
Set type: biological term
Association: gene-biological term associations from literature-supported statements describing functions of genes
Measurement: association by literature curation

Genes (7):
- ACTA1 (actin alpha 1, skeletal muscle)
- CDC42 (cell division cycle 42)
- GNRHR (gonadotropin releasing hormone receptor)
- NEDD9 (neural precursor cell expressed, developmentally down-regulated 9)
- PDPN (podoplanin)
- RHOA (ras homolog family member A)
- YY1AP1 (YY1 associated protein 1)
